Thyroid Carcinoma, Nonmedullary 1 (part 4 of 4)
Homo sapiens, Rat Genome Database disease ontology annotations

Identifier: DOID:9006971
Synonyms: NMTC1; NMTC3; THYROID CANCER, NONMEDULLARY, 1; THYROID CANCER, NONMEDULLARY, 3
Parent terms: is a papillary thyroid carcinoma
Evidence codes: IAGP association of genotype and phenotype

Genes annotated directly: IAGP from ClinVar, continued:
PRKCQ, PRKCSH, PRKCZ, PRKD3, PRKDC, PRKG1, PRKN, PRKRA, PRKX, PRMT1, PRMT2, PRMT2IP, PRMT3, PRMT7, PRMT8, PRND, PROCA1, PRODH, PROK1, PROM1, PROM2, PROP1, PROS1, PROSER1, PROSER3,
PRPF18, PRPF19, PRPF3, PRPF31, PRPF39, PRPF4, PRPF40A, PRPF40B, PRPF6, PRPF8, PRPS2, PRPSAP1, PRPSAP2, PRR12, PRR23E, PRR3, PRRC1, PRRC2A, PRRC2B, PRRC2C, PRRG1, PRRG2, PRRG3, PRRT1, PRRX1,
PRSS16, PRSS22, PRSS36, PRSS50, PRSS53, PRSS8, PRTFDC1, PRUNE1, PRUNE2, PRX, PRXL2B, PSAP, PSD, PSD2, PSD3, PSD4, PSEN1, PSEN2, PSG1, PSG11, PSG3, PSG7, PSG9, PSIP1, PSKH1,
PSMA1, PSMA2, PSMA3, PSMA7, PSMB1, PSMB10, PSMB2, PSMB6, PSMB7, PSMB8, PSMC3, PSMC4, PSMC5, PSMC6, PSMD10, PSMD11, PSMD12, PSMD13, PSMD14, PSMD3, PSMD4, PSMD6, PSMD8, PSMD9, PSME1,
PSME2, PSME3, PSME4, PSMG3, PSORS1C1, PSPC1, PSPH, PSPN, PSTPIP1, PTAR1, PTBP1, PTCD2, PTCH1, PTCHD1, PTCHD3, PTDSS1, PTGER3, PTGES2, PTGFRN, PTGIR, PTGIS, PTGR3, PTGS1, PTH1R, PTH2R,
PTHLH, PTK2, PTK2B, PTK7, PTN, PTOV1, PTP4A2, PTPA, PTPMT1, PTPN11, PTPN12, PTPN13, PTPN14, PTPN2, PTPN21, PTPN23, PTPN3, PTPN5, PTPN6, PTPN7, PTPN9, PTPRA, PTPRB, PTPRC, PTPRD,
PTPRF, PTPRG, PTPRH, PTPRJ, PTPRK, PTPRM, PTPRS, PTPRU, PTTG1IP, PUDP, PUF60, PUM2, PUM3, PURG, PUS10, PUS7, PUS7L, PVR, PWP1, PWP2, PWWP2A, PWWP3A, PWWP3B, PXDN, PXDNL,
PXK, PXN, PYCR1, PYCR2, PYCR3, PYGB, PYGL, PYGM, PYROXD2, PYY, QARS1, QPCT, QPRT, QRICH1, QRICH2, QRSL1, QSER1, QSOX1, QSOX2, QTGAL, QTMAN, QTRT1, QTRT2, R3HCC1L, R3HDM1,
R3HDM2, RAB10, RAB11A, RAB11FIP1, RAB11FIP4, RAB11FIP5, RAB13, RAB17, RAB18, RAB1A, RAB1B, RAB29, RAB2A, RAB2B, RAB31, RAB33A, RAB34, RAB35, RAB37, RAB39B, RAB3A, RAB3GAP1, RAB3GAP2, RAB3IL1, RAB40B,
RAB40C, RAB41, RAB5A, RAB8A, RAB8B, RAB9A, RAB9B, RABEP1, RABEP2, RABEPK, RABGAP1, RABGAP1L, RABGEF1, RABGGTA, RABGGTB, RABL3, RAC2, RACK1, RAD17, RAD18, RAD23A, RAD23B, RAD54B, RAD54L2, RAD9A,
RAD9B, RADX, RAI1, RAI14, RAI2, RALB, RALGAPA1, RALGAPA2, RALGAPB, RALGDS, RALGPS1, RALGPS2, RAMP2, RANBP17, RANBP2, RANBP3, RANBP9, RANGAP1, RAP1B, RAP1GAP, RAP1GAP2, RAP1GDS1, RAP2A, RAP2C, RAPGEF1,
RAPGEF3, RAPGEF4, RAPGEF5, RAPGEF6, RAPH1, RAPSN, RARA, RARRES2, RARS1, RARS2, RASA2, RASA3, RASAL1, RASAL2, RASAL3, RASEF, RASGEF1A, RASGEF1C, RASGRF1, RASGRP1, RASGRP4, RASIP1, RASL11A, RASL12, RASSF3,
RASSF4, RASSF5, RASSF6, RASSF7, RAVER1, RB1CC1, RBBP5, RBBP7, RBBP8NL, RBCK1, RBFOX2, RBIS, RBKS, RBL1, RBL2, RBM10, RBM11, RBM15, RBM17, RBM19, RBM23, RBM26, RBM28, RBM3, RBM33,
RBM39, RBM41, RBM44, RBM45, RBM47, RBM48, RBM5, RBM6, RBM7, RBMS1, RBMX, RBMX2, RBP7, RBPJ, RBPMS, RBSN, RC3H1, RC3H2, RCAN1, RCAN3, RCBTB1, RCBTB2, RCC1, RCC1L, RCE1,
RCN2, RCOR1, RCOR2, RCOR3, RCSD1, RDH8, RDM1, REC8, RECQL4, RECQL5, REEP1, REEP2, REEP3, REEP5, REG4, RELA, RELB, RELCH, RELN, RELT, RENBP, REPS2, RERE, RESF1, RETREG2,
RETREG3, RETSAT, REV1, REXO1, REXO2, REXO4, REXO5, RFC1, RFC2, RFC5, RFNG, RFPL2, RFT1, RFTN1, RFWD3, RFX1, RFX2, RFX7, RFXANK, RGCC, RGL1, RGL2, RGL3, RGL4, RGMA,
RGN, RGP1, RGS1, RGS12, RGS14, RGS17, RGS19, RGS3, RGS5, RGS6, RGS7BP, RHBDD1, RHBDD2, RHBDD3, RHBDF1, RHBDF2, RHBDL2, RHEB, RHOA, RHOBTB1, RHOBTB2, RHOBTB3, RHOD, RHOT1, RHOT2,
RHOU, RIBC1, RIC1, RIC3, RIC8B, RICTOR, RIDA, RIF1, RILPL1, RIMBP2, RIMKLB, RIMOC1, RIMS2, RIMS3, RIN2, RING1, RINL, RIOK1, RIPK1, RIPK2, RIPK3, RIPK4, RIPOR1, RIPOR3, RIT2,
RLIG1, RLIM, RMDN3, RMI2, RMND1, RMND5A, RMND5B, RNASEH2A, RNASEH2B, RNASET2, RND3, RNF10, RNF11, RNF111, RNF121, RNF123, RNF128, RNF130, RNF138, RNF14, RNF141, RNF144A, RNF150, RNF152, RNF157,
RNF167, RNF175, RNF180, RNF19A, RNF19B, RNF20, RNF207, RNF213, RNF214, RNF215, RNF216, RNF217-AS1, RNF25, RNF31, RNF34, RNF38, RNF39, RNF40, RNF44, RNF8, RNFT2, RNH1, RNLS, RNMT, RNPEPL1,
RNPS1, ROBO1, ROBO3, ROBO4, ROCK1, ROCK2, ROGDI, ROM1, ROR1, ROR2, RORB, RORC, RP1, RP2, RPA1, RPA2, RPAIN, RPAP1, RPAP3, RPE, RPE65, RPF1, RPF2, RPH3AL, RPIA,
RPL10, RPL11, RPL12, RPL14, RPL18, RPL19, RPL27A, RPL3, RPL34, RPL35, RPL37, RPL37A, RPL38, RPL39, RPL4, RPL6, RPL7, RPL8, RPL9, RPN1, RPN2, RPP30, RPRD1A, RPRD2, RPS12,
RPS13, RPS14, RPS18, RPS19, RPS2, RPS3, RPS4X, RPS4Y1, RPS6, RPS6KA1, RPS6KA2, RPS6KA4, RPS6KA5, RPS6KA6, RPS6KB1, RPS6KB2, RPS6KC1, RPS6KL1, RPS7, RPS9, RPTOR, RPUSD2, RPUSD3, RPUSD4, RRAGB,
RRAGD, RRAS, RRBP1, RRM1, RRM2B, RRP1, RRP12, RRP15, RRP1B, RRP36, RRP8, RRP9, RS1, RSF1, RSL1D1, RSPH1, RSPH14, RSPH6A, RSPO4, RSPRY1, RSRC2, RSU1, RTCA, RTCB, RTF1,
RTF2, RTKN, RTL4, RTL8A, RTL9, RTN1, RTN3, RTN4, RTN4IP1, RTRAF, RUBCNL, RUFY2, RUFY3, RUFY4, RUNDC3A, RUNX2, RUNX3, RUSC1, RUSC2, RUSF1, RUVBL1, RUVBL2, RWDD2A, RWDD2B, RWDD4,
RXRG, RYR1, RYR3, S100A14, S100A4, SAAL1, SACK1A, SACK1B, SACK1E, SACK1H, SACM1L, SACS, SAFB2, SAGE1, SALL3, SAMD1, SAMD11, SAMD12, SAMD14, SAMD15, SAMD4B, SAMD9, SAMHD1, SAMSN1, SAMTOR,
SANBR, SAP130, SAP18, SAP30BP, SAPCD2, SAR1A, SAR1B, SARDH, SARNP, SARS1, SARS2, SART1, SART3, SASH1, SASH3, SAT1, SATB1, SATL1, SAV1, SAXO4, SAXO5, SAXO6, SBF1, SBF2, SBNO1,
SBNO2, SBSN, SCAF1, SCAF11, SCAMP1, SCAMP2, SCAMP3, SCAMP4, SCAND3, SCAP, SCAPER, SCARA3, SCARA5, SCARB2, SCARF1, SCARF2, SCD, SCD5, SCEL, SCGN, SCIN, SCLT1, SCMH1, SCML1, SCML2,
SCN11A, SCN1A, SCN3A, SCN3B, SCN4A, SCN5A, SCN8A, SCNN1A, SCNN1D, SCNN1G, SCP2, SCPEP1, SCRG1, SCRIB, SCRN1, SCRN2, SCTR, SCUBE1, SCYL1, SCYL2, SCYL3, SDAD1, SDC1, SDC2, SDC3,
SDCBP, SDCCAG8, SDF2L1, SDF4, SDHA, SDHAF4, SDHB, SDK1, SDK2, SEC11A, SEC11C, SEC13, SEC14L1, SEC14L3, SEC14L5, SEC16A, SEC22A, SEC22C, SEC23A, SEC23B, SEC24A, SEC24B, SEC24C, SEC61A1, SEC61A2,
SEC62, SECISBP2, SECISBP2L, SECTM1, SEH1L, SEL1L, SEL1L3, SELENBP1, SELENOF, SELENOI, SELENOK, SELENON, SELENOO, SELENOS, SELENOT, SELP, SEMA3A, SEMA3B, SEMA3C, SEMA3D, SEMA3F, SEMA3G, SEMA4A, SEMA4B, SEMA4C,
SEMA4F, SEMA5A, SEMA5B, SEMA6B, SEMA6C, SEMA7A, SENP2, SENP5, SENP6, SENP8, SEPHS1, SEPTIN11, SEPTIN14, SEPTIN3, SEPTIN6, SEPTIN7, SEPTIN9, SERAC1, SERBP1, SERHL2, SERINC2, SERINC5, SERPINA12, SERPINA7, SERPINB1,
SERPINB11, SERPINB2, SERPINB5, SERPINB6, SERPINE1, SERPING1, SERPINH1, SET, SETD1A, SETD1B, SETD2, SETD5, SETD6, SETD7, SETDB1, SETX, SEZ6, SEZ6L, SEZ6L2, SF1, SF3A2, SF3A3, SF3B1, SF3B2, SF3B3,
SF3B4, SF3B6, SFI1, SFSWAP, SFT2D1, SFTA3, SFTPB, SFTPC, SFTPD, SFXN3, SFXN5, SGCA, SGCD, SGCE, SGCG, SGF29, SGIP1, SGK1, SGMS1, SGPL1, SGSH, SGSM1, SGSM2, SGSM3, SGTB,
SH2B2, SH2B3, SH2D1B, SH2D2A, SH2D3A, SH2D3C, SH2D5, SH2D6, SH2D7, SH3BGRL, SH3BP4, SH3BP5, SH3BP5L, SH3D19, SH3GL1, SH3GLB2, SH3PXD2B, SH3RF1, SH3TC1, SH3TC2, SH3YL1, SHANK1, SHANK2, SHANK3, SHARPIN,
SHC1, SHC2, SHC4, SHCBP1, SHD, SHE, SHF, SHFL, SHISA3, SHKBP1, SHMT1, SHOX, SHPK, SHPRH, SHQ1, SHROOM1, SHROOM2, SHROOM4, SHTN1, SIDT1, SIDT2, SIGIRR, SIGLEC1, SIGLEC12, SIGLEC5,
SIGLEC7, SIGLEC9, SIGMAR1, SIK1, SIK2, SIK3, SIKE1, SIL1, SIMC1, SIN3A, SIPA1, SIPA1L1, SIPA1L2, SIPA1L3, SIRPA, SIRPB1, SIRPB2, SIRPG, SIRT1, SIRT2, SIRT4, SIRT5, SIRT6, SIX4, SKA2,
SKAP1, SKIC2, SKIL, SKOR1, SLAMF1, SLAMF6, SLAMF7, SLAMF8, SLBP, SLC10A1, SLC10A3, SLC10A7, SLC11A1, SLC11A2, SLC12A4, SLC12A6, SLC12A7, SLC12A8, SLC12A9, SLC13A3, SLC14A1, SLC14A2, SLC15A2, SLC15A3, SLC15A4,
SLC16A1, SLC16A2, SLC16A3, SLC16A4, SLC16A5, SLC16A7, SLC16A8, SLC16A9, SLC17A7, SLC17A9, SLC18A2, SLC18B1, SLC19A1, SLC19A2, SLC1A1, SLC1A3, SLC1A4, SLC1A5, SLC20A2, SLC22A14, SLC22A15, SLC22A23, SLC22A3, SLC23A2, SLC23A3,
SLC24A1, SLC24A2, SLC24A4, SLC25A1, SLC25A10, SLC25A11, SLC25A12, SLC25A14, SLC25A19, SLC25A20, SLC25A21, SLC25A22, SLC25A23, SLC25A26, SLC25A29, SLC25A30, SLC25A32, SLC25A36, SLC25A39, SLC25A43, SLC25A46, SLC25A47, SLC25A5, SLC25A53, SLC25A6,
SLC26A11, SLC26A2, SLC26A8, SLC27A2, SLC27A3, SLC27A5, SLC27A6, SLC29A1, SLC29A2, SLC2A1, SLC2A11, SLC2A14, SLC2A4, SLC2A4RG, SLC2A5, SLC2A8, SLC2A9, SLC30A2, SLC30A3, SLC30A8, SLC30A9, SLC33A1, SLC34A2, SLC35A2, SLC35B2,
SLC35B3, SLC35D1, SLC35E4, SLC35F1, SLC35F2, SLC35F3, SLC35F5, SLC37A1, SLC37A2, SLC37A3, SLC37A4, SLC38A10, SLC38A11, SLC38A12, SLC38A3, SLC38A5, SLC38A6, SLC38A7, SLC38A9, SLC39A1, SLC39A10, SLC39A11, SLC39A3, SLC39A4, SLC39A5,
SLC39A8, SLC3A1, SLC3A2, SLC40A1, SLC41A1, SLC41A2, SLC41A3, SLC43A1, SLC43A2, SLC43A3, SLC44A1, SLC44A2, SLC44A3, SLC45A1, SLC45A4, SLC46A1, SLC47A2, SLC49A3, SLC4A11, SLC4A1AP, SLC4A2, SLC4A3, SLC4A4, SLC4A5, SLC4A7,
SLC4A8, SLC4A9, SLC52A2, SLC52A3, SLC5A1, SLC5A12, SLC60A1, SLC60A2, SLC61A1, SLC66A1, SLC66A2, SLC67A2, SLC68A1, SLC6A12, SLC6A13, SLC6A14, SLC6A15, SLC6A16, SLC6A6, SLC6A8, SLC6A9, SLC71A1, SLC75A1, SLC7A1, SLC7A10,
SLC7A11, SLC7A2, SLC7A3, SLC7A6, SLC7A6OS, SLC7A8, SLC7A9, SLC8A3, SLC9A1, SLC9A2, SLC9A8, SLC9A9, SLC9B2, SLC9C1, SLC9D1, SLCO1C1, SLCO2A1, SLCO4A1, SLFN11, SLFN12L, SLFN13, SLFN5, SLIRP-OT1, SLIT1, SLIT2,
SLIT3, SLITRK2, SLITRK3, SLITRK4, SLK, SLMAP, SLTM, SLU7, SLX4, SLX9, SMAD7, SMARCA1, SMARCA2, SMARCA4, SMARCA5, SMARCAD1, SMARCAL1, SMARCC1, SMARCC2, SMARCD1, SMARCD2, SMARCD3, SMC1A, SMC1B, SMC2,
SMC3, SMC5, SMC6, SMCHD1, SMCR8, SMG1, SMG5, SMG6, SMIM11, SMIM12, SMIM7, SMO, SMOC2, SMOX, SMPD1, SMPD4, SMPDL3A, SMPDL3B, SMPX, SMS, SMTN, SMU1, SMUG1, SMURF2, SMYD2,
SMYD4, SMYD5, SNAI1, SNAP47, SNAPC1, SNAPC2, SNAPC3, SNAPC4, SNAPC5, SND1, SNF8, SNHG16, SNHG32, SNN, SNPH, SNRK, SNRNP200, SNRNP25, SNRNP35, SNRNP40, SNRPA1, SNRPB, SNRPD2, SNRPF, SNRPG,
SNU13, SNUPN, SNW1, SNX12, SNX13, SNX16, SNX17, SNX18, SNX19, SNX2, SNX21, SNX25, SNX27, SNX29, SNX3, SNX30, SNX33, SNX4, SNX7, SNX8, SNX9, SOAT1, SOCS2, SOCS5, SOCS6,
SOCS7, SOD2, SORBS1, SORBS2, SORCS2, SORL1, SORT1, SOS2, SOSTDC1, SOX13, SOX17, SOX30, SOX5, SOX6, SP1, SP100, SP140, SP140L, SP3, SPACA3, SPACA9, SPAG1, SPAG16, SPAG17, SPAG5,
SPAG6, SPAG7, SPAG9, SPARC, SPARCL1, SPART, SPATA13, SPATA16, SPATA17, SPATA18, SPATA20, SPATA4, SPATA45, SPATA6, SPATA6L, SPATC1, SPATS2, SPATS2L, SPDL1, SPDYE1, SPECC1, SPEF2, SPEG, SPG21, SPHK2,
SPIN3, SPINDOC, SPINK5, SPIRE1, SPIRE2, SPMIP4, SPNS1, SPNS2, SPNS3, SPOCD1, SPOCK1, SPOCK2, SPON1, SPON2, SPOP, SPPL3, SPRED2, SPRED3, SPRING1, SPRTN, SPRY3, SPRYD3, SPRYD4, SPSB1, SPTB,
SPTBN1, SPTBN2, SPTBN4, SPTBN5, SPTLC1, SPTLC2, SPTY2D1, SQLE, SQOR, SQSTM1, SRA1, SRC, SRCAP, SRCIN1, SRD5A3, SREBF1, SREBF2, SRFBP1, SRGAP1, SRGAP3, SRI, SRL, SRM, SRP14, SRP19,
SRP68, SRP72, SRP9, SRPK1, SRPK2, SRPK3, SRPRA, SRPRB, SRPX, SRPX2, SRR, SRRD, SRRM2, SRSF11, SS18, SSBP2, SSBP3, SSC4D, SSH1, SSH3, SSNA1, SSR2, SSR4, SSRP1, SSU72,
SSX1, SSX3, SSX5, SSX7, ST13, ST14, ST18, ST3GAL1, ST3GAL4, ST3GAL6, ST6GALNAC1, ST6GALNAC2, ST7, ST8SIA4, STAB1, STAB2, STAC, STAC2, STAC3, STAG1, STAG3, STAM2, STAMBP, STAP1, STAP2,
STARD13, STARD3, STARD3NL, STARD5, STARD8, STAT1, STAT3, STAT5A, STAT5B, STAT6, STAU1, STEEP1, STIM2, STK10, STK11, STK16, STK17B, STK24, STK26, STK3, STK32A, STK33, STK36, STK40, STKLD1,
STMN1, STMN2, STMN4, STOM, STOML1, STON2, STOX1, STOX2, STPG1, STPG2, STRA6, STRADA, STRADB, STRBP, STRIP1, STRN3, STS, STT3A, STT3B, STUB1, STX10, STX12, STX1A, STX4, STX5,
STX6, STX7, STXBP2, STXBP3, STXBP5, STYK1, STYX, STYXL1, SUB1, SUCLA2, SUCO, SUDS3, SUGP1, SUGT1, SULF1, SULF2, SULT1A2, SULT1B1, SULT2B1, SUMF2, SUN1, SUPT16H, SUPT3H, SUPT5H, SUPT6H,
SUPV3L1, SURF2, SURF4, SUSD3, SUV39H1, SUZ12, SVEP1, SVIL, SVOPL, SWAP70, SWI5, SWT1, SYAP1, SYBU, SYCP2, SYDE2, SYF2, SYK, SYMPK, SYN1, SYN2, SYN3, SYNC, SYNCRIP, SYNE2,
SYNE3, SYNE4, SYNGR1, SYNJ1, SYNJ2, SYNM, SYNPO2, SYNRG, SYP, SYPL1, SYT1, SYT12, SYT17, SYT3, SYT7, SYT8, SYT9, SYTL1, SYTL2, SYTL3, SYTL4, SYTL5, SYVN1, TAB1, TAB2,
TAB3, TACC1, TACC2, TACC3, TACO1, TACR2, TADA1, TADA2A, TADA2B, TAF1, TAF11, TAF12, TAF15, TAF1A, TAF1B, TAF1C, TAF2, TAF3, TAF4, TAF4B, TAF5L, TAF6, TAF7L, TAF8, TAMALIN,
TAMM41, TANC1, TANC2, TANGO2, TANGO6, TAOK1, TAOK2, TAOK3, TAP1, TAP2, TAPBP, TAPT1-AS1, TARBP1, TARS1, TARS2, TARS3, TAS1R1, TASL, TASOR, TASOR2, TASP1, TATDN1, TATDN2, TBC1D1, TBC1D10A,
TBC1D10C, TBC1D12, TBC1D13, TBC1D14, TBC1D16, TBC1D17, TBC1D19, TBC1D22A, TBC1D24, TBC1D25, TBC1D2B, TBC1D31, TBC1D32, TBC1D4, TBC1D5, TBC1D8, TBC1D9, TBC1D9B, TBCB, TBCCD1, TBCD, TBCK, TBK1, TBKBP1, TBL1X,
TBL1Y, TBL2, TBL3, TBP, TBX10, TBX19, TBX2, TBX21, TBX22, TBX3, TBXA2R, TBXAS1, TC2N, TCAIM, TCEA2, TCEA3, TCEAL1, TCEAL2, TCEAL3, TCEAL4, TCEAL5, TCEAL6, TCEAL9, TCEANC, TCEANC2,
TCERG1, TCERG1L, TCF12, TCF25, TCF3, TCF4, TCF7, TCF7L1, TCF7L2, TCFL5, TCHP, TCIRG1, TCN2, TCOF1, TCP1, TCP11L1, TCTN1, TCTN2, TCTN3, TDG, TDP1, TDP2, TDRD5, TDRD9, TDRKH,
TEAD3, TEAD4, TEC, TECPR1, TECPR2, TECR, TEDC1, TEDC2, TEFM, TEK, TELO2, TENM1, TENM2, TENM3, TENM4, TENT4B, TENT5B, TENT5C, TENT5D, TEP1, TEPSIN, TERF2, TERF2IP, TERT, TESC,
TESK1, TESK2, TESMIN, TESPA1, TET3, TEX10, TEX11, TEX13B, TEX14, TEX2, TEX261, TEX264, TEX30, TF, TFAP2A, TFAP2C, TFAP4, TFB1M, TFCP2L1, TFDP2, TFE3, TFEB, TFPI2, TFR2, TFRC,
TGFA, TGFB1, TGFB1I1, TGFB3, TGFBI, TGFBR2, TGFBR3, TGM2, TGM3, TGM6, TGOLN2, TGS1, THAP12, THAP3, THAP7, THAP7-AS1, THBS1, THBS4, THEMIS2, THG1L, THNSL2, THOC1, THOC2, THOC5, THOC6,
THOP1, THPO, THRA, THSD4, THSD7A, THSD7B, THUMPD3, THYN1, TIAL1, TIAM2, TIE1, TIGAR, TIGIT, TIMELESS, TIMM10B, TIMM17A, TIMM17B, TIMM21, TIMM22, TIMM44, TIMM50, TIMM8A, TIMP2, TINAGL1, TINF2,
TIPARP, TIPIN, TIPRL, TIRAP, TJP1, TJP2, TJP3, TK1, TKFC, TKT, TKTL1, TLDC2, TLE1, TLE2, TLE3, TLE4, TLE5, TLK1, TLK2, TLL1, TLL2, TLN1, TLN2, TLR1, TLR10,
TLR4, TLR5, TLX1NB, TM4SF4, TM7SF2, TM7SF3, TM9SF1, TM9SF2, TM9SF3, TM9SF4, TMBIM4, TMBIM6, TMC1, TMC4, TMC5, TMC6, TMC7, TMC8, TMCO1, TMCO4, TMCO6, TMED1, TMED10, TMED3, TMED4,
TMED6, TMED8, TMED9, TMEM102, TMEM106B, TMEM106C, TMEM107, TMEM109, TMEM11, TMEM116, TMEM120A, TMEM120B, TMEM121B, TMEM123, TMEM126A, TMEM126B, TMEM131, TMEM131L, TMEM132B, TMEM134, TMEM144, TMEM145, TMEM14B, TMEM14C, TMEM150A,
TMEM150B, TMEM150C, TMEM154, TMEM161A, TMEM161B, TMEM163, TMEM164, TMEM167A, TMEM17, TMEM170B, TMEM171, TMEM175, TMEM176A, TMEM176B, TMEM181, TMEM182, TMEM184A, TMEM184B, TMEM184C, TMEM185A, TMEM186, TMEM187, TMEM192, TMEM201, TMEM209,
TMEM216, TMEM219, TMEM223, TMEM230, TMEM245, TMEM25, TMEM255A, TMEM255B, TMEM259, TMEM266, TMEM268, TMEM273, TMEM31, TMEM33, TMEM35A, TMEM38A, TMEM39A, TMEM39B, TMEM41A, TMEM41B, TMEM44, TMEM45A, TMEM47, TMEM50B, TMEM59L,
TMEM61, TMEM62, TMEM63A, TMEM63C, TMEM71, TMEM86A, TMEM87B, TMEM8B, TMEM94, TMEM97, TMEM98, TMF1, TMIGD2, TMLHE, TMOD1, TMOD3, TMPRSS12, TMPRSS13, TMPRSS2, TMPRSS3, TMPRSS4, TMPRSS5, TMPRSS6, TMPRSS7, TMSB15A,
TMSB15B, TMSB4X, TMT1A, TMTC2, TMTC4, TMX1, TMX3, TNC, TNFAIP2, TNFAIP3, TNFAIP8, TNFRSF10B, TNFRSF11A, TNFRSF14, TNFRSF19, TNFRSF1A, TNFRSF21, TNFRSF25, TNFRSF4, TNFRSF8, TNFSF11, TNFSF14, TNFSF15, TNFSF9, TNIK,
TNIP1, TNIP2, TNK1, TNK2, TNKS2, TNMD, TNN, TNPO2, TNR, TNRC18, TNRC6A, TNRC6B, TNRC6C, TNS1, TNS2, TNS3, TNS4, TNXB, TOB1, TOE1, TOGARAM1, TOGARAM2, TOLLIP, TOM1, TOM1L2,
TOMM22, TOMM40L, TOMM5, TOMM70, TOP1, TOP2A, TOP2B, TOP3A, TOP6BL, TOPBP1, TOR1AIP2, TOR2A, TOR3A, TOR4A, TOX2, TP53AIP1, TP53BP1, TP53BP2, TP53I13, TP53INP2, TP63, TPCN2, TPD52L1, TPD52L2, TPGS2,
TPH1, TPI1, TPM2, TPM3, TPM4, TPP1, TPP2, TPPP3, TPRA1, TPRG1, TPRG1L, TPSG1, TPST2, TPX2, TRA2A, TRABD2A, TRAF1, TRAF2, TRAF3, TRAF3IP3, TRAF6, TRAF7, TRAFD1, TRAK1, TRAK2,
TRAM1, TRAM2, TRAP1, TRAPPC1, TRAPPC11, TRAPPC12, TRAPPC13, TRAPPC14, TRAPPC2L, TRAPPC4, TRAPPC8, TRAPPC9, TREH, TREM1, TREM2, TREML2, TREX2, TRIB2, TRIM11, TRIM14, TRIM15, TRIM17, TRIM21, TRIM23, TRIM24,
TRIM25, TRIM26, TRIM28, TRIM29, TRIM3, TRIM33, TRIM37, TRIM41, TRIM45, TRIM47, TRIM5, TRIM50, TRIM54, TRIM55, TRIM56, TRIM58, TRIM69, TRIM7, TRIM8, TRIO, TRIOBP, TRIP10, TRIP12, TRIP13, TRMT1,
TRMT10A, TRMT10B, TRMT11, TRMT112, TRMT1L, TRMT2A, TRMT2B, TRMT44, TRMT6, TRMT9B, TRMU, TRNT1, TRO, TRPA1, TRPC4, TRPC4AP, TRPC5, TRPC6, TRPM2, TRPM4, TRPM5, TRPM7, TRPM8, TRPS1, TRPT1,
TRPV1, TRPV2, TRPV6, TRRAP, TRUB2, TSC1, TSC2, TSC22D1, TSC22D3, TSEN34, TSG101, TSHZ1, TSKU, TSLIG1, TSLIG3B, TSNARE1, TSNAXIP1, TSPAN1, TSPAN10, TSPAN11, TSPAN12, TSPAN14, TSPAN15, TSPAN17, TSPAN2,
TSPAN3, TSPAN32, TSPAN33, TSPAN4, TSPAN6, TSPAN8, TSPAN9, TSPEAR, TSPOAP1, TSPYL2, TSR1, TSR2, TSR3, TSSK3, TSSK4, TST, TSTD2, TTBK1, TTBK2, TTC14, TTC16, TTC17, TTC19, TTC21A, TTC23,
TTC24, TTC27, TTC3, TTC38, TTC39A, TTC39B, TTC7A, TTC7B, TTC8, TTF2, TTL, TTLL1, TTLL10, TTLL11, TTLL12, TTLL4, TTLL5, TTYH3, TUBA1A, TUBA1B, TUBA8, TUBB, TUBB3, TUBB6, TUBG1,
TUBGCP2, TUBGCP3, TUBGCP5, TUBGCP6, TUFM, TULP1, TULP3, TULP4, TUSC2, TUSC3, TUT1, TUT4, TUT7, TVP23A, TVP23B, TWF2, TXLNA, TXLNG, TXNDC11, TXNDC16, TXNL1, TXNRD1, TXNRD2, TYK2, TYMP,
TYMS, TYRO3, TYSND1, TYW1B, U2AF1, U2AF2, U2SURP, UACA, UAP1, UBA3, UBA52, UBA6, UBA7, UBAC1, UBAC2, UBALD1, UBALD2, UBAP1, UBAP2, UBAP2L, UBASH3A, UBASH3B, UBD, UBE2A, UBE2C,
UBE2D3, UBE2D4, UBE2E2, UBE2I, UBE2J1, UBE2J2, UBE2L6, UBE2M, UBE2O, UBE2Q1, UBE2Q2, UBE2U, UBE2W, UBE3B, UBFD1, UBL3, UBL4A, UBLCP1, UBN1, UBN2, UBQLN1, UBR1, UBR2, UBR3, UBR5,
UBR7, UBXN1, UBXN11, UBXN2A, UBXN2B, UBXN4, UBXN8, UCHL1, UCK2, UCKL1, UCN, UCP3, UEVLD, UFC1, UFSP2, UGCG, UGDH, UGGT1, UGGT2, UGT3A2, UHRF1, UIMC1, ULK1, ULK2, ULK3,
ULK4, UMOD, UNC119, UNC13A, UNC13C, UNC13D, UNC45A, UNC45B, UNC5B, UNC5CL, UNC79, UNC93B1, UNG, UNKL, UPF1, UPF3A, UPK3A, UPK3B, UPP2, UPRT, UQCR11, UQCRC1, UQCRH, UROC1, USF1,
USF2, USF3, USH1C, USH2A, USHBP1, USO1, USP10, USP11, USP12, USP13, USP14, USP15, USP19, USP20, USP22, USP24, USP28, USP29, USP3, USP31, USP32, USP34, USP35, USP36, USP37,
USP38, USP4, USP40, USP42, USP43, USP45, USP46, USP47, USP48, USP49, USP5, USP51, USP53, USP54, USP6NL, USP7, USP8, USP9Y, UTP14A, UTP18, UTP20, UTP25, UTP4, UTP6, UTRN,
UTY, UVRAG, UVSSA, UXS1, UXT, VAC14, VAMP3, VAMP4, VAMP7, VANGL1, VANGL2, VARS1, VARS2, VAT1, VAT1L, VAV1, VAV2, VAV3, VBP1, VCAN, VCF1, VCF2, VCP, VDAC1, VDAC2,
VEGFA, VEGFB, VEPH1, VEZF1, VEZT, VGLL1, VGLL3, VIL1, VILL, VIPAS39, VIPR1, VIRMA, VKORC1, VLDLR, VMA12, VMA21, VMA22, VMAC, VMP1, VNN2, VPREB3, VPS13C, VPS13D, VPS18, VPS26A,
VPS26B, VPS26C, VPS33A, VPS35L, VPS37A, VPS37B, VPS37C, VPS37D, VPS39, VPS41, VPS4A, VPS4B, VPS50, VPS51, VPS52, VPS53, VPS54, VPS72, VPS8, VRK2, VRK3, VSIG1, VSIG10, VSIG4, VSTM2A,
VSTM2L, VSTM4, VTCN1, VTI1A, VWA2, VWA3A, VWA5A, VWA5B2, VWA7, VWA8, VWCE, WARS1, WAS, WASF2, WASF3, WASHC2C, WASHC4, WBP11, WBP2, WBP4, WDFY1, WDFY3, WDHD1, WDPCP, WDR1,
WDR13, WDR17, WDR18, WDR19, WDR25, WDR26, WDR27, WDR33, WDR35, WDR36, WDR37, WDR4, WDR41, WDR44, WDR45B, WDR46, WDR48, WDR54, WDR59, WDR6, WDR62, WDR7, WDR70, WDR72, WDR73,
WDR74, WDR75, WDR76, WDR81, WDR82, WDR86, WDR88, WDR90, WDR91, WDSUB1, WFDC2, WFDC3, WHAMM, WHR1, WHRN, WIPF3, WIPI2, WNK1, WNK2, WNK3, WNT6, WRAP73, WRNIP1, WSB1, WSB2,
WSCD2, WTIP, WWC1, WWC2, WWC3, WWP2, WWTR1, XAB2, XAF1, XG, XIST, XK, XKR5, XKR9, XKRX, XPA, XPNPEP1, XPNPEP2, XPO1, XPO5, XPO6, XPO7, XPOT, XPR1, XRCC1,
XRCC2, XRCC4, XRCC5, XRN1, XRN2, XRRA1, XYLT1, YAP1, YARS2, YBEY, YBX1, YBX2, YBX3, YDJC, YEATS2, YEATS4, YES1, YIF1A, YIF1B, YIPF2, YIPF3, YIPF6, YIPF7, YJU2, YJU2B,
YKT6, YLPM1, YME1L1, YRDC, YTHDC1, YWHAB, YY1AP1, ZBBX, ZBP1, ZBTB10, ZBTB11, ZBTB16, ZBTB17, ZBTB24, ZBTB3, ZBTB32, ZBTB34, ZBTB4, ZBTB40, ZBTB41, ZBTB47, ZBTB5, ZBTB7A, ZBTB7B, ZBTB8B,
ZC3H12A, ZC3H12B, ZC3H12D, ZC3H14, ZC3H15, ZC3H18, ZC3H3, ZC3H4, ZC3H6, ZC3H7A, ZC3H7B, ZC3H8, ZC3HAV1, ZC3HAV1L, ZCCHC14, ZCCHC4, ZCCHC7, ZDHHC1, ZDHHC12, ZDHHC13, ZDHHC15, ZDHHC17, ZDHHC19, ZDHHC2, ZDHHC20,
ZDHHC21, ZDHHC24, ZDHHC4, ZDHHC5, ZDHHC6, ZDHHC7, ZDHHC8, ZDHHC9, ZEB2, ZER1, ZFAND2B, ZFAND4, ZFC3H1, ZFHX3, ZFHX4, ZFP3, ZFP36L2, ZFP57, ZFP64, ZFP69, ZFR2, ZFX, ZFY, ZFYVE1, ZFYVE28,
ZFYVE9, ZGPAT, ZGRF1, ZHX3, ZIK1, ZKSCAN2, ZMAT1, ZMAT4, ZMIZ1, ZMIZ2, ZMPSTE24, ZMYM2, ZMYM4, ZMYND11, ZMYND12, ZMYND15, ZMYND19, ZMYND8, ZNF101, ZNF106, ZNF12, ZNF133, ZNF134, ZNF135, ZNF14,
ZNF142, ZNF148, ZNF157, ZNF16, ZNF169, ZNF174, ZNF181, ZNF182, ZNF185, ZNF207, ZNF212, ZNF213, ZNF217, ZNF222, ZNF226, ZNF227, ZNF23, ZNF235, ZNF236, ZNF250, ZNF251, ZNF274, ZNF275, ZNF280C, ZNF280D,
ZNF282, ZNF283, ZNF285, ZNF287, ZNF292, ZNF30, ZNF318, ZNF324, ZNF334, ZNF33A, ZNF34, ZNF343, ZNF346, ZNF347, ZNF365, ZNF366, ZNF367, ZNF382, ZNF383, ZNF385B, ZNF404, ZNF407, ZNF41, ZNF410, ZNF414,
ZNF415, ZNF416, ZNF417, ZNF425, ZNF426, ZNF43, ZNF436-AS1, ZNF441, ZNF446, ZNF449, ZNF454, ZNF468, ZNF471, ZNF473, ZNF485, ZNF490, ZNF496, ZNF503, ZNF507, ZNF510, ZNF512, ZNF513, ZNF514, ZNF516, ZNF518B,
ZNF521, ZNF524, ZNF527, ZNF528, ZNF529, ZNF532, ZNF534, ZNF548, ZNF554, ZNF560, ZNF563, ZNF566, ZNF568, ZNF575, ZNF576, ZNF592, ZNF598, ZNF605, ZNF607, ZNF609, ZNF610, ZNF611, ZNF614, ZNF615, ZNF618,
ZNF621, ZNF622, ZNF624, ZNF628, ZNF629, ZNF638, ZNF646, ZNF652, ZNF662, ZNF674, ZNF676, ZNF677, ZNF680, ZNF683, ZNF684, ZNF687, ZNF689, ZNF692, ZNF696, ZNF7, ZNF707, ZNF711, ZNF713, ZNF727, ZNF730,
ZNF732, ZNF738, ZNF740, ZNF747, ZNF75D, ZNF770, ZNF772, ZNF777, ZNF778, ZNF782, ZNF783, ZNF784, ZNF785, ZNF786, ZNF791, ZNF804A, ZNF804B, ZNF805, ZNF81, ZNF813, ZNF827, ZNF836, ZNF839, ZNF844, ZNF85,
ZNF850, ZNF880, ZNF92, ZNF98, ZNFX1, ZNG1B, ZNHIT6, ZNRF3, ZP3, ZPR1, ZRANB1, ZRANB2, ZRANB3, ZRSR2, ZSCAN18, ZSCAN20, ZSCAN23, ZSCAN29, ZSCAN31, ZSWIM4, ZSWIM5, ZSWIM7, ZSWIM8, ZUP1, ZW10,
ZWILCH, ZWINT, ZXDC, ZYG11B, ZZEF1
